thyrotropin-releasing hormone receptor activity
Drosophila melanogaster, Gene Ontology annotations

Combining with thyrotropin-releasing hormone to initiate a change in cell activity.

Identifier: GO:0004997
Parent terms: is a G protein-coupled receptor activity
Aspect: molecular function
Evidence codes: IEA electronic annotation

Genes annotated directly (1):
- ETHR (ETHR): enables, IEA
